Organism: Homo sapiens
Source: miEAA, NPInter mature

microRNAs (25):
- hsa-miR-129-2-3p
- hsa-miR-129-5p
- hsa-miR-135b-5p
- hsa-miR-136-3p
- hsa-miR-149-3p
- hsa-miR-202-3p
- hsa-miR-302d-3p
- hsa-miR-3064-3p
- hsa-miR-30b-3p
- hsa-miR-30d-3p
- hsa-miR-346
- hsa-miR-365a-3p
- hsa-miR-365b-3p
- hsa-miR-370-3p
- hsa-miR-409-5p
- hsa-miR-485-3p
- hsa-miR-519d-3p
- hsa-miR-526b-3p
- hsa-miR-6504-3p
- hsa-miR-665
- hsa-miR-670-5p
- hsa-miR-6884-5p
- hsa-miR-6893-3p
- hsa-miR-874-3p
- hsa-miR-93-3p

microRNA set: NONHSAG000539
